PMC9473489-CTM2-12-e990-s010.xlsx-five Down DEGs list-Unnamed 5
Homo sapiens, Enrichr library Rummagene signatures

Study: PMC9473489
Set type: gene sets mined from supplementary tables of open-access papers
Resource: https://rummagene.com/

Labelled down (25):
- NRCAM (neuronal cell adhesion molecule)
- AXIN2 (axin 2)
- CEACAM6 (CEA cell adhesion molecule 6)
- PTPRK (protein tyrosine phosphatase receptor type K)
- PSG9 (pregnancy specific beta-1-glycoprotein 9)
- PRLR (prolactin receptor)
- RBM24 (RNA binding motif protein 24)
- DSEL (dermatan sulfate epimerase like)
- CEACAM1 (CEA cell adhesion molecule 1)
- PSG8 (pregnancy specific beta-1-glycoprotein 8)
- PSG4 (pregnancy specific beta-1-glycoprotein 4)
- PSG1 (pregnancy specific beta-1-glycoprotein 1)
- ANTXRL (ANTXR like)
- PSG7 (pregnancy specific beta-1-glycoprotein 7)
- FBLN2 (fibulin 2)
- PSG6 (pregnancy specific beta-1-glycoprotein 6)
- MICALL2 (MICAL like 2)
- MCF2L (MCF.2 cell line derived transforming sequence like)
- PSG3 (pregnancy specific beta-1-glycoprotein 3)
- CEACAM7 (CEA cell adhesion molecule 7)
- SHANK3 (SH3 and multiple ankyrin repeat domains 3)
- MDGA1 (MAM domain containing glycosylphosphatidylinositol anchor 1)
- CEACAM5 (CEA cell adhesion molecule 5)
- CAMK4 (calcium/calmodulin dependent protein kinase IV)
- CEP72 (centrosomal protein 72)
